# pH-gated monoatomic ion channel activity

Organism: Rattus norvegicus
Source: Gene Ontology annotations
Aspect: molecular function
Evidence codes: IEA electronic annotation; ISO sequence orthology; ISS sequence or structural similarity

Enables the transmembrane transfer of an inorganic ion by a channel that opens in response to a change in proton concentration (pH).

Genes annotated directly (4):
- Pkd1l3 (polycystin 1 like 3, transient receptor potential channel interacting): enables, ISO
- Asic3 (acid sensing ion channel subunit 3): enables, ISO
- Asic1 (acid sensing ion channel subunit 1): enables, ISS; ISO
- Pkd2l1 (polycystin 2 like 1, transient receptor potential cation channel): enables, IEA; ISO

Shown not to apply (1):
- Asic1 : enables, ISO

Further genes annotated to more specific terms (3):
Aqp6, Asic2, Pacc1

Identifier: GO:0160128
Synonyms: proton-gated ion channel activity
Parent terms: is a ligand-gated monoatomic ion channel activity
Child terms with annotated genes: pH-gated chloride channel activity (2); pH-gated sodium channel activity (2); pH-gated calcium channel activity (1)
